Organism: Homo sapiens
Source: miEAA, MNDR precursor

microRNAs (12):
hsa-mir-1184-1, hsa-mir-124-2, hsa-mir-124-3, hsa-mir-151a, hsa-mir-1972-1, hsa-mir-203a, hsa-mir-371a, hsa-mir-451a, hsa-mir-486-1, hsa-mir-509-1, hsa-mir-663a, hsa-mir-664a

microRNA set: Amyotrophic Lateral Sclerosis
